Organism: Danio rerio
Source: FishEnrichr library GO Biological Process 2018
Set type: genes annotated to a Gene Ontology biological process

Genes (36):
- bms1 (BMS1 ribosome biogenesis factor)
- dcaf13 (ddb1 and cul4 associated factor 13)
- dhx37 (DEAH-box helicase 37)
- fbxw11b (F-box and WD repeat domain containing 11b)
- heatr1 (HEAT repeat containing 1)
- lsm6 (LSM6 homolog, U6 small nuclear RNA and mRNA degradation associated)
- mrps11 (mitochondrial ribosomal protein S11)
- mrps9 (mitochondrial ribosomal protein S9)
- nat10 (N-acetyltransferase 10)
- ngdn (neuroguidin, EIF4E binding protein)
- nob1 (NIN1 (RPN12) binding protein 1 homolog)
- nol10 (nucleolar protein 10)
- nol11 (nucleolar protein 11)
- pwp2h (PWP2 small subunit processome component)
- riok1 (RIO kinase 1 (yeast))
- riok2 (RIO kinase 2 (yeast))
- riok3 (RIO kinase 3 (yeast))
- rps14 (ribosomal protein S14)
- rps16 (ribosomal protein S16)
- rps28 (ribosomal protein S28)
- rps8a (ribosomal protein S8a)
- rps8b (ribosomal protein S8b)
- rrp36 (ribosomal RNA processing 36)
- snu13a (SNU13 homolog, small nuclear ribonucleoprotein a (U4/U6.U5))
- snu13b (SNU13 homolog, small nuclear ribonucleoprotein b (U4/U6.U5))
- srfbp1 (serum response factor binding protein 1)
- tbl3 (transducin beta like 3)
- tsr1 (TSR1 ribosome maturation factor)
- tsr2 (TSR2 ribosome maturation factor)
- tsr3 (TSR3 ribosome maturation factor)
- utp25 (UTP25 small subunit processor component)
- utp3 (UTP3 small subunit processome component)
- utp4 (UTP4 small subunit processome component)
- utp6 (UTP6 small subunit processome component)
- wdr3 (WD repeat domain 3)
- wdr46 (WD repeat domain 46)

Set: maturation of SSU-rRNA (GO:0030490)
